# agmatinase activity

Organism: Homo sapiens
Source: Gene Ontology annotations
Aspect: molecular function
Evidence codes: TAS traceable author statement

Catalysis of the reaction: agmatine + H2O = putrescine + urea.

Genes annotated directly (1):
- AGMAT (agmatinase (putative)): enables, TAS

Identifier: GO:0008783
Parent terms: is a hydrolase activity, acting on carbon-nitrogen (but not peptide) bonds, in linear amidines
